Organism: Homo sapiens
Source: Enrichr library Rare Diseases AutoRIF Gene Lists
Set type: genes associated with a disease
Resource: https://amp.pharm.mssm.edu/geneshot/

Genes (149):
- NBN (nibrin)
- BRCA1 (BRCA1 DNA repair associated)
- TDP1 (tyrosyl-DNA phosphodiesterase 1)
- SYNJ1 (synaptojanin 1)
- AHI1 (Abelson helper integration site 1)
- KIAA0319 (KIAA0319)
- ATP1A3 (ATPase Na+/K+ transporting subunit alpha 3)
- SCD (stearoyl-CoA desaturase)
- GBA1 (glucosylceramidase beta 1)
- HP (haptoglobin)
- MPI (mannose phosphate isomerase)
- SACS (sacsin molecular chaperone)
- PML (PML nuclear body scaffold)
- PNKP (polynucleotide kinase 3'-phosphatase)
- AFG3L2 (AFG3 like matrix AAA peptidase subunit 2)
- ATM (ATM serine/threonine kinase)
- CNTNAP2 (contactin associated protein 2)
- AIP (AHR interacting HSP90 co-chaperone)
- PRNP (prion protein (Kanno blood group))
- POMT1 (protein O-mannosyltransferase 1)
- FAU (FAU ubiquitin like and ribosomal protein S30 fusion)
- SETX (senataxin)
- SRC (SRC proto-oncogene, non-receptor tyrosine kinase)
- APEX1 (apurinic/apyrimidinic endodeoxyribonuclease 1)
- CACNA1A (calcium voltage-gated channel subunit alpha1 A)
- FOXP1 (forkhead box P1)
- MAPT (microtubule associated protein tau)
- POMC (proopiomelanocortin)
- GALT (galactose-1-phosphate uridylyltransferase)
- SLC20A2 (solute carrier family 20 member 2)
- C2 (complement C2)
- CSF1R (colony stimulating factor 1 receptor)
- PIK3R5 (phosphoinositide-3-kinase regulatory subunit 5)
- GRIN2A (glutamate ionotropic receptor NMDA type subunit 2A)
- KL (klotho)
- PTS (6-pyruvoyltetrahydropterin synthase)
- POLE (DNA polymerase epsilon, catalytic subunit)
- C9orf72 (C9orf72-SMCR8 complex subunit)
- APTX (aprataxin)
- GRID2 (glutamate ionotropic receptor delta type subunit 2)
- ARL13B (ARF like GTPase 13B)
- PDF (peptide deformylase, mitochondrial)
- ARC (activity regulated cytoskeleton associated protein)
- GSS (glutathione synthetase)
- NPHP1 (nephrocystin 1)
- BAD (BCL2 associated agonist of cell death)
- FHIT (fragile histidine triad diadenosine triphosphatase)
- OGG1 (8-oxoguanine DNA glycosylase)
- CIC (capicua transcriptional repressor)
- PSEN2 (presenilin 2)
- GJB2 (gap junction protein beta 2)
- F2 (coagulation factor II, thrombin)
- KCND3 (potassium voltage-gated channel subfamily D member 3)
- SLC6A8 (solute carrier family 6 member 8)
- PRKN (parkin RBR E3 ubiquitin protein ligase)
- STAR (steroidogenic acute regulatory protein)
- ASL (argininosuccinate lyase)
- ELL (elongation factor for RNA polymerase II)
- RAD51 (RAD51 recombinase)
- XRCC1 (X-ray repair cross complementing 1)
- CIT (citron rho-interacting serine/threonine kinase)
- CBLIF (cobalamin binding intrinsic factor)
- BCL11A (BCL11 transcription factor A)
- LPA (lipoprotein(a))
- RAN (RAN, member RAS oncogene family)
- ADA (adenosine deaminase)
- SYNE1 (spectrin repeat containing nuclear envelope protein 1)
- RHD (Rh blood group D antigen)
- FUS (FUS DNA/RNA binding protein)
- GAL (galanin and GMAP prepropeptide)
- NPHP4 (nephrocystin 4)
- NPHP3 (nephrocystin 3)
- CTBS (chitobiase)
- ANG (angiogenin)
- NPS (neuropeptide S)
- POMT2 (protein O-mannosyltransferase 2)
- GRN (granulin precursor)
- CASP3 (caspase 3)
- ATR (ATR checkpoint kinase)
- CHAT (choline O-acetyltransferase)
- POLG (DNA polymerase gamma, catalytic subunit)
- MECP2 (methyl-CpG binding protein 2)
- XRCC4 (X-ray repair cross complementing 4)
- CHMP2B (charged multivesicular body protein 2B)
- MRE11 (MRE11 double strand break repair nuclease)
- CAD (carbamoyl-phosphate synthetase 2, aspartate transcarbamylase, and dihydroorotase)
- BCR (BCR activator of RhoGEF and GTPase)
- MAL (mal, T cell differentiation protein (MAL blood group))
- NMS (neuromedin S)
- FKRP (fukutin related protein)
- NGF (nerve growth factor)
- C3 (complement C3)
- FOXP2 (forkhead box P2)
- PARP1 (poly(ADP-ribose) polymerase 1)
- ECD (ecdysoneless cell cycle regulator)
- INPP5E (inositol polyphosphate-5-phosphatase E)
- ERG (ETS transcription factor ERG)
- FKTN (fukutin)
- KY (kyphoscoliosis peptidase)
- AQP4 (aquaporin 4)
- FEN1 (flap structure-specific endonuclease 1)
- PALM (paralemmin)
- PSD (pleckstrin and Sec7 domain containing)
- LBP (lipopolysaccharide binding protein)
- VCP (valosin containing protein)
- CD4 (CD4 molecule)
- AIDA (axin interactor, dorsalization associated)
- COIL (coilin)
- CCS (copper chaperone for superoxide dismutase)
- CA1 (carbonic anhydrase 1)
- BOLL (boule RNA binding protein)
- MSN (moesin)
- AFP (alpha fetoprotein)
- APP (amyloid beta precursor protein)
- CEP290 (centrosomal protein 290)
- LSR (lipolysis stimulated lipoprotein receptor)
- CAST (calpastatin)
- CC2D2A (coiled-coil and C2 domain containing 2A)
- PSEN1 (presenilin 1)
- CBS (cystathionine beta-synthase)
- RAD50 (RAD50 double strand break repair protein)
- SOD1 (superoxide dismutase 1)
- REN (renin)
- TOP1 (DNA topoisomerase I)
- SPG7 (SPG7 matrix AAA peptidase subunit, paraplegin)
- IVL (involucrin)
- GAA (alpha glucosidase)
- APOE (apolipoprotein E)
- NUMB (NUMB endocytic adaptor protein)
- TARDBP (TAR DNA binding protein)
- DCD (dermcidin)
- TMEM67 (transmembrane protein 67)
- GAN (gigaxonin)
- SSB (small RNA binding exonuclease protection factor La)
- OAT (ornithine aminotransferase)
- ZC4H2 (zinc finger C4H2-type containing)
- PDC (phosducin)
- FAS (Fas cell surface death receptor)
- CDKL5 (cyclin dependent kinase like 5)
- ACE (angiotensin I converting enzyme)
- FMR1 (fragile X messenger ribonucleoprotein 1)
- CRP (C-reactive protein)
- PCNA (proliferating cell nuclear antigen)
- TTPA (alpha tocopherol transfer protein)
- CPLANE1 (ciliogenesis and planar polarity effector complex subunit 1)
- POMGNT1 (protein O-linked mannose N-acetylglucosaminyltransferase 1 (beta 1,2-))
- PKHD1 (PKHD1 ciliary IPT domain containing fibrocystin/polyductin)
- ARX (aristaless related homeobox)
- GFAP (glial fibrillary acidic protein)

Gene set: Apraxia
